# Maf (MAF bZIP transcription factor) (part 1 of 3)

Organism: Mus musculus
Source: UniBind robust binding sites
Method: ChIP-seq peaks with a well-placed motif match, within 1000 bases of a transcription start site; from most of the collection's experiments

Genes with a site, most supported first (7761):
Tcea1, Gm38319, Il17a, ENSMUSG00000101223, Gm37127, ENSMUSG00000102676, Gm37447, Mgat5, Gm29599, ENSMUSG00000079138, Nme7, Blzf1, Ifi204, Gm37800, Gm16897, Gm4922, ENSMUSG00000097742, Cdk19, Smpd2, Ppil6, Scml4, Gja1, Srgn, ENSMUSG00000112082, Gm34983,
Gm36208, Upp1, Lcp2, Timd2, Zcchc10, Gm12223, Kcnab3os, Blmh, Ksr1, Adap2os, ENSMUSG00000084666, Zfp652, Exoc7, Gm48610, Pnpla8, Gm47096, Gm8358, Vrk1, Ighv1-47, Rreb1, Gm47460, Dok3, Spata31d1e, Gm47584, Gm35215,
Erbin, 3830408C21Rik, ENSMUSG00000098836, ENSMUSG00000099323, Ankrd55, Gng2, Kcnk16, Gm26328, Fgf9, Fndc3a, Rb1, Gm4278, Gm34589, Gm34643, Gm49031, Selenop, ENSMUSG00000115829, Oxr1, Gm24041, Zfp572, Zfat, Gm22818, ENSMUSG00000084304, A930003A15Rik, ENSMUSG00000099233,
Gm49598, Map3k13, 1300002E11Rik, ENSMUSG00000116793, Heg1, Gm49706, Gm10092, Csta2, Fbxo40, Gm30790, Zfp52, 9330136K24Rik, Gm50070, ENSMUSG00000118107, Ppp1r10, Mir1894, Lpin2, ENSMUSG00000092549, Mir1b, Mir6361, Smim3, Rtn3, Slc3a2, Gm50345, Vps13a,
C730002L08Rik, Dock8, Gm50173, Gm23113, Sufu, Ccdc186, Gm13261, Gm13358, Gm13393, Phyhd1, Zbtb6, Gm25081, ENSMUSG00000083306, Gm20412, Gm14254, Mmp9, Gm14326, Zfp971, ENSMUSG00000088229, C030034L19Rik, Lrrc31, Bbs12, ENSMUSG00000078604, Trmt13, Gm4861,
Ufl1, Zbtb5, 1700055D18Rik, Slc25a51, ENSMUSG00000083735, Pde4b, ENSMUSG00000082891, Gm13059, Samd11, ENSMUSG00000111895, ENSMUSG00000089475, Mir7036b, Gm42867, Msantd1, Jakmip1, ENSMUSG00000107272, Ankrd17, Aff1, Gm43333, ENSMUSG00000097877, Gm43855, Gm22557, Oasl2, Gm13842, Adam1b,
ENSMUSG00000104999, Arpc3, Atp2a2, Gm43412, Ccl26, ENSMUSG00000106899, Tex26, Il23r, ENSMUSG00000107458, Il17re, H1f8, Fxyd4, Gm38404, Gm43982, Bcl2l14, ENSMUSG00000095288, Gm43908, Gm20479, Acp7, Aen, Il16, Gm44861, Trim30a, Tmc7, Nupr1,
Fbrs, Ptpre, Tnfrsf26, E230032D23Rik, Eif4ebp1, Polr2c, Tcf25, Gm31718, Mmp13, Mmp10, Gm48272, Ei24, Gm48719, Gm47828, Gm47957, Gm37842, Nptn, ENSMUSG00000077821, Gm48821, ENSMUSG00000097777, ENSMUSG00000102097, Xirp1, Gm47128, Cxcr6, Zfp300,
Rtl8c, Uty, ENSMUSG00000101059, Ly96, Zfand2b, Eif4e2, ENSMUSG00000103348, Gm24086, ENSMUSG00000097448, Gm38238, Rnasel, Mir199a-2, Dnm3os, Aldh9a1, ENSMUSG00000095752, Gm10522, Mndal, Disp1, Rab3gap2, Utp25, Esr1, Gm30906, Gm18507, Gm49339, Lilrb4b,
Fabp7, Jmjd1c, Gm32255, Gm18391, Cep83, Cep83os, Gm29684, Gm48851, Il22, Spmip7, Peli1, Gm12148, Or5af2, Or5af1, Gm12258, Tmigd1, Slfn10, Cisd3, Plekhh3, Tmem106a, Nol11, Arsg, Slc16a6, ENSMUSG00000085636, ENSMUSG00000089441,
ENSMUSG00000112865, Etv1, ENSMUSG00000113933, Lsmem1, Gm17056, ENSMUSG00000095590, Pax9, Cox16, Gskip, Tmem179, A530046M15Rik, Epdr1, H4c12, ENSMUSG00000105874, ENSMUSG00000085603, BC005537, Gm47150, Gm2762, ENSMUSG00000114282, Ccdc125, Sgtb, Smim15, Cep15, Gm49355, Atxn7,
Oxsm, Or6s1, Ang, Trim35, 1700001G11Rik, Htr2a, ENSMUSG00000115450, Gm49009, ENSMUSG00000114980, Gm25628, Tg, Scrt1, Apobec3, Cela1, Gm49426, ENSMUSG00000087384, Rubcn, Gm10913, Csta3, ENSMUSG00000116945, D16Ertd472e, ENSMUSG00000084746, 1600002D24Rik, Ccr6, Zfp945,
Gm36199, Zfp870, Wdr43, Memo1, Cdc42ep3, Eml4, Crem, ENSMUSG00000073647, Mir6360, Tnfaip8, Gm19519, Gcnt1, Gm29946, Ifit1bl1, Gm50286, ENSMUSG00000085087, Gm13522, Morrbid, ENSMUSG00000086637, Plagl2, Gm14221, Gm25561, Zmynd8, ENSMUSG00000085129, Gm14237,
Aurka, Cstf1, ENSMUSG00000084033, Ect2, 1700125G22Rik, Gm12532, Il21, Gm43822, Gm30173, Gm30292, P2ry12, Gm38326, Ssr3, 4931440P22Rik, Arl14, ENSMUSG00000097299, ENSMUSG00000097539, Strip1, Csf1, Gstm4, Dbt, Gm43010, Rabggtb, ENSMUSG00000065463, Gm24494,
Ccl27a, Col15a1, Plin2, Gm12610, Patj, ENSMUSG00000086096, ENSMUSG00000028612, Hmgcl, ENSMUSG00000103366, Park7, Acot7, Gm43611, Gm43456, Gm43717, Gpat3, ENSMUSG00000087611, 4930428O21Rik, Il31, Slc46a3, ENSMUSG00000107098, Gm37728, Trbv12-1, Ccdc126, ENSMUSG00000088832, Igkj5,
Ptcd3, ENSMUSG00000108371, 1600020E01Rik, ENSMUSG00000107704, ENSMUSG00000118520, Zfp619, Gm44573, ENSMUSG00000076036, ENSMUSG00000108427, Fhip1b, ENSMUSG00000086414, Tead1, ENSMUSG00000085945, Gm45017, Gm57854, Lsp1, 4931415C17Rik, ENSMUSG00000110015, ENSMUSG00000109880, ENSMUSG00000110419, Zfp963, Gm45546, Gm30329, Pkn1, Rad23a,
Gm45640, ENSMUSG00000110710, E2f4, Zfp1, Usp10, ENSMUSG00000092329, Gm45805, Casp1, Maml2, ENSMUSG00000111097, Gm48127, Gm48129, Slc35f2, Fem1b, ENSMUSG00000093759, Gm29139, Gm29395, Gm37953, ENSMUSG00000111398, Gm26448, Gm26797, Gm2774, Ccr5, Mir500, Plac1,
Cd40lg, Ikbkg, ENSMUSG00000082939, Gm14882, Gpr174, Mir361, ENSMUSG00000087505, Gm1720, Rb1cc1, ENSMUSG00000090031, Pcmtd1, Sgk3, Slco5a1, Gm36947, Eloc, D030040B21Rik, Pkhd1, Lmbrd1, Ptp4a1, Zfp451, Dst, Neurl3, Mgat4a, Tsga10, Gm26805,
Snord89, Il1r1, Il18rap, Ercc5, Gm17767, Stat4, Nab1, Nemp2, Hibch, Ormdl1, Pms1, Gm28778, Gm37863, Hecw2, Coq10b, Hspd1, Hspe1, Mars2, Aox1, Gm37760, Mpp4, Cdk15, Bmpr2, Gm37977, Wdr12,
Nbeal1, ENSMUSG00000088973, Cd28, ENSMUSG00000085965, Gm37198, Ctla4, Gm37039, Ccnyl1, 2810408I11Rik, Plekhm3, Pikfyve, Idh1, ENSMUSG00000094655, Xrcc5, Rpl37a, Gm29358, Catip, Ctdsp1, Rnf25, Stk36, Ttll4, Tuba4a, Dnpep, Acsl3, Utp14b,
Dock10, Gm38062, ENSMUSG00000102721, Rhbdd1, Gm29519, Dner, Mir5126, Cab39, Gm28884, Gm28100, Psmd1, Armc9, Nucleolin, ENSMUSG00000073627, Ptma, Cops7b, Atg16l1, Gm19582, ENSMUSG00000103996, Ugt1a7c, Ugt1a6a, Gm15371, Glrp1, 1700067G17Rik, Sh3bp4,
Lrrfip1, Ankmy1, Capn10, Stk25, Bcl2, Vps4b, Dsel, Tmem37, Gm37772, Gm37510, Acmsd, Ubxn4, Lct, Pfkfb2, Gm29427, Il24, Il10, Rassf5, Ikbke, ENSMUSG00000099959, Srgap2, Fam72a, Rab29, Tmcc2, Ppp1r15b,
Gm26616, Rabif, Syt2, Ube2t, Timm17a, Kif21b, Gm15850, Gm37552, Gpr25, Camsap2, Gm26979, ENSMUSG00000104145, ENSMUSG00000104291, Dennd1b, Gm37045, Gm7266, Ptgs2, Ptgs2os, Niban1, Ncf2, Shcbp1l, Rgs8, Ier5, Acbd6, Qsox1,
Tor1aip1, Tor1aip2, Gm37729, Zbtb37, Gas5, Gm26224, Gm22357, Gm22489, Gm37634, Cenpl, Dars2, Prdx6, Tnfsf4, Suco, Gorab, Scyl3, Mettl18, Firrm, Sele, Slc19a2, ENSMUSG00000103383, Adcy10, Rcsd1, ENSMUSG00000102363, Gm7626,
Gm37982, Uck2, ENSMUSG00000102909, Gm37232, Mgst3, Atf6, ENSMUSG00000053925, Fcrlb, Fcgr2b, Cfap126, Ufc1, ENSMUSG00000091993, Slamf7, Slamf1, Slamf6, Pigm, Dusp23, Apcs, Ifi206, Ifi209, Ifi211, Ifi203, Or10aa1, Kmo, ENSMUSG00000103367,
Zbtb18, Gm26801, Gm37306, Cox20, ENSMUSG00000086350, Drc8, Ahctf1, ENSMUSG00000073486, Gm37033, Gm38293, Nvl, Cnih4, Lbr, Trp53bp2, ENSMUSG00000073482, Capn2, Gm37542, Gm38332, Eprs1, ENSMUSG00000097261, Gm37095, Flvcr1, ENSMUSG00000097845, Batf3, Traf5,
Gm26879, A130010J15Rik, Traf3ip3, Gm37942, Cd46, Mthfd1l, Cnksr3, Nup43, Gm24726, ENSMUSG00000111165, 4930598N05Rik, Fbxo30, Adat2, Pex3, Aig1, Gm47710, Cited2, Reps1, Tnfaip3, Gm48546, Ifngr1, Mtfr2, Gm48189, Gm33619, ENSMUSG00000097107,
Sgk1, L3mbtl3, Arhgap18, Rwdd1, Gm48045, Tspyl4, Nt5dc1, Traf3ip2, Gm16364, Traf3ip2os1, Zbtb24, Cd164, Sesn1, Snx3, Gm48671, Gm48670, 1700027J07Rik, Qrsl1, Rtn4ip1, Prdm1, Gm47389, ENSMUSG00000110891, Hace1, Ascc3, Lims1,
Ranbp2, Septin10, Sowahc, Gm17148, Psap, Lrrc20, Ddx21, Gm47257, Ddx50, Slc25a16, Sirt1, Ado, ENSMUSG00000112619, Zfp365, Arid5b, Cabcoco1, Rhobtb1, A930033H14Rik, Cdk1, Ube2d1, Ipmk, Zwint, Gm867, Pttg1ip, Trappc10,
Rrp1, Arhgap45, Sbno2, Cbarp, Midn, Cirbp, Fam174c, Rps15, Apc2, Gm15124, Gm15123, Adat3, Scamp4, Gm49322, Timm13, Sgta, Map2k2, Zbtb7a, Matk, Hmg20b, Gm16104, Ncln, Gna15, Gm47697, Gna11,
Sirt6, Ankrd24, ENSMUSG00000112110, Txnrd1, Gm38560, Chst11, Ric8b, Bpifc, Ttc41, ENSMUSG00000054027, Slc17a8, Bltp3b, Tmpo, Gm32468, Metap2, Tmcc3, Ube2n, Galnt4, Gm48768, ENSMUSG00000055108, ENSMUSG00000112544, Nap1l1, Phlda1, Glipr1, Tph2,
Rab21, ENSMUSG00000112301, Tmem19, Kcnmb4os2, Cnot2, Gm31593, Cct2, Mdm2, ENSMUSG00000112458, ENSMUSG00000112711, Gm4065, Gm33677, Gm47480, Tmbim4, Lemd3, ENSMUSG00000111926, Gm35696, Xpot, Kics2, ENSMUSG00000112417, Tafa2, Mars1, Shmt2, Rdh1, Rdh16f1,
Ptges3, Baz2a, Pan2, Nabp2, Myl6b, Ikzf4, Pym1, Morc2a, Tug1, Slc35e4, Zmat5, Uqcr10, Nf2, Ap1b1, Ewsr1, Rhbdd3, Xbp1, Ccdc117, ENSMUSG00000083022, Ddx56, Snhg15, Ccm2, Gm24000, ENSMUSG00000084231, Eldr,
Plek, Sertad2, Usp34, Fancl, Pnpt1, Ppp4r3b, ENSMUSG00000086725, Ccdc88a, Prorsd1, ENSMUSG00000085165, Gm12092, ENSMUSG00000085772, Spdl1, ENSMUSG00000085090, Pank3, Mat2b, Pwwp2a, Ttc1, Ublcp1, Clint1, Adam19, Havcr2, Ifi47, ENSMUSG00000082116, Or2y1f,
Or2y1, ENSMUSG00000092894, Mrnip, Rufy1, Zfp354c, Grm6, Phykpl, N4bp3, D930048N14Rik, ENSMUSG00000093006, Mir6920, Fnip1, Lyrm7, Hint1, Tnip1, Slc36a1os, Slc36a1, G3bp1, Cnot8, Gm12246, Btnl10, H2bc27, H3f4, Trim11, 2310058D17Rik,
Iba57, Arf1, Med9, Med9os, Gid4, Atpaf2, Flii, Map2k3os, Kcnj12, Aldh3a2, Gm45605, Akap10, Specc1, Zswim7, Ttc19, ENSMUSG00000087120, Trpv2, Zfp286, Mir744, Gm12305, Pik3r6, Ctc1, Snord118, Gm12306, Per1,
Alox8, Cyb5d1, Naa38, Kdm6b, Wrap53, Trp53, Cd68, Eif4a1, Polr2a, Plscr3, Dvl2, Pld2, ENSMUSG00000072768, Pfn1, Spag7, C1qbp, Nlrp1b, Xaf1, Atp2a3, Haspin, Aspa, Sgsm2, Srr, Smg6, Wdr81,
Timm22, Nsrp1, Mir423, Ssh2, Git1, Myo18a, Nek8, Tlcd1, Poldip2, Vma12, Ccnq, Nf1, Evi2b, ENSMUSG00000070354, Evi2a, Suz12, Slfn2, Slfn1, Slfn3, ENSMUSG00000083161, Slfnlnc, Ap2b1, Heatr6, Dusp14, Lhx1,
Mrm1, Znhit3, Appbp2, Appbp2os, Ppm1d, ENSMUSG00000069785, ENSMUSG00000088091, Cltc, Gdpd1, Gm11479, Ska2, Prr11, Rad51c, Tex14, ENSMUSG00000099291, ENSMUSG00000104856, Mtmr4, Dynll2, Srsf1, Gm11508, C030037D09Rik, Scpep1, Trim25, Spag9, B230206L02Rik,
Ankrd40, Rsad1, Kat7, Spop, Phospho1, ENSMUSG00000085578, 4833417C18Rik, Atp5mc1, Nfe2l1, Mrpl45, ENSMUSG00000085586, ENSMUSG00000093004, Psmb3, Spmap1, Mien1, Gm12352, Zpbp2, Nr1d1, Rara, Ccr7, Eif1, Acly, Odad4, Atp6v0a1, Vps25,
Psme3, Aarsd1, Rpl27, ENSMUSG00000064702, ENSMUSG00000065251, ENSMUSG00000065944, Mpp3, Hrob, Kif18b, Arhgap27, Arhgap27os3, ENSMUSG00000106014, Tanc2, Taco1, ENSMUSG00000085255, Limd2, Ftsj3, Psmc5, Smarcd2, Snord104, Gm22711, ENSMUSG00000105884, Gm11714, Gm11656, Gna13,
Gm11696, Amz2, Fam20a, Map2k6, Cog1, Cd300lb, Nt5c, ENSMUSG00000081376, Gga3, Mrps7, Grb2, Recql5, Sap30bp, H3f3b, Unc13d, Wbp2, Ubald2, Sphk1, Sphkos, Snhg16, Snord1c, Jmjd6, Mettl23, Gm16045, Tmc8,
Afmid, Tk1, Birc5, Socs3, Cyth1, Ccdc40, Tbc1d16, Sgsh, Slc26a11, Endov, A930037H05Rik, Chmp6, Hgs, Arl16, P4hb, Cenpx, Lrrc45, Ogfod3, Hexd, Narf, Wdr45b, Gm26520, Kif3c, Asxl2, 1110002L01Rik,
Dtnb, Dnmt3a, Dnajc27, ENSMUSG00000084597, Ncoa1, Itsn2, Gm3625, Atad2b, Ldah, Rdh14, Mycn, Nbas, Gm36372, E2f6, Rock2, Slc66a3, Cimip5, Nol10, ENSMUSG00000114024, Gm25821, Adam17, Gm49586, Rrm2, Id2, ENSMUSG00000113745,
Rsad2, Gm25408, Dus4l, Sypl1, 4933406C10Rik, Gm24922, Atxn7l1, Snx13, Scfd1, ENSMUSG00000064663, ENSMUSG00000064489, ENSMUSG00000112412, Gm47552, Gm10465, Eapp, ENSMUSG00000096349, Foxa1, Mia2, Gm24233, Klhdc2, Nemf, Arf6, ENSMUSG00000052673, Sos2, L2hgdh,
Dmac2l, Sav1, ENSMUSG00000112950, Frmd6, ENSMUSG00000113900, Actr10, Psma3, Dhrs7, Gm48823, Gm39473, Sgpp1, Fntb, Fut8, ENSMUSG00000112150, Zfp36l1, Actn1, Gm47766, Sipa1l1, Gm48242, Rbm25, Papln, Gm3791, Acot4, ENSMUSG00000113475, Mideas,
Zfp410, Gm47484, Aldh6a1, Lin52, Ylpm1, Fos, Gpatch2l, Irf2bpl, Ahsa1, Vipas39, ENSMUSG00000106561, Tshr, Cep128, Galc, Gm47439, Kcnk10, Spata7, Gm47196, Gm2614, Gm48771, Gpr68, Ccdc88c, Gm47650, Papola, Gm15208,
Evl, Wdr20, Mok, 4921507G05Rik, Traf3, Eif5, Ckb, Gm15996, Klc1, Gpr132, ENSMUSG00000097476, Btbd6, Tex22, Ighv14-2, Ighv8-4, Cdca7l, Itgb8, Gdi2, Net1, ENSMUSG00000053499, Gm35413, Pitrm1, Pfkp, Dip2c, Gm48888,
Lyst, B3galnt2, Tbce, Gm48017, AW209491, Sugct, Mplkip, Elmo1, Trim27, H2ac13, H2bc13, ENSMUSG00000105014, H3c10, H2ac14-ps, H2bc14, H4c11, H2ac15, H2bc15, ENSMUSG00000105580, Zfp184, Gm11280, Gm11292, H2bc12, H2ac12, ENSMUSG00000104608,
H4c9, H2ac11, ENSMUSG00000105433, ENSMUSG00000104750, H4c8, Gm11335, H2ac8, ENSMUSG00000104771, H2bc4, H2ac6, ENSMUSG00000104997, Hfe, H3c3, H2bc3, H2ac5-ps, H4c2, ENSMUSG00000075029, H1f1, Gm22013, Gmnn, Acot13, Tdp2, E2f3, Gm47259, Gm23206,
1700018A04Rik, Serpinb9, Gm47065, ENSMUSG00000114329, ENSMUSG00000114665, Gm49351, Txndc5, ENSMUSG00000114638, Gm48056, Tmem170b, Sirt5, Gm23117, Jarid2, Cap2, ENSMUSG00000114752, A930002C04Rik, Zfp169, ENSMUSG00000053181, Susd3, Fgd3, Secisbp2, Gadd45g, Uimc1, Lman2, Tmed9,
B230219D22Rik, Pcbd2, Il9, Klhl3, Ubqln1, ENSMUSG00000021557, Gm46419, Isca1, ENSMUSG00000089875, Ctla2a, Gm49391, Gm47587, Gm47586, Fancc, ENSMUSG00000113459, Gm47387, Ercc6l2, Cdc14b, Prxl2c, Ctsl, Cdk20, ENSMUSG00000113696, Ptdss1, Mterf3, Gm28557,
Zfp429, Zfp58, Zfp87, Gm26965, Tent4a, ENSMUSG00000113790, Slc12a7, Exoc3, ENSMUSG00000090004, Zfp825, Gm49763, Cast, Glrx, Mctp1, Arrdc3, ENSMUSG00000089827, ENSMUSG00000114554, 9330111N05Rik, Gm4211, Adgrv1, Mblac2, Cetn3, ENSMUSG00000097793, Mef2c, Zcchc9,
Zfyve16, A630019I02Rik, Tent2, Jmy, Arsb, Gm47210, Ap3b1, Gm9776, F2r, ENSMUSG00000113631, Iqgap2, Polk, Cert1, Gcnt4, Gfm2, Nsa2, Enc1, Tnpo1, ENSMUSG00000097828, Smn1, Kdg4, Cenph, Gm41043, Pik3r1, Mast4,
ENSMUSG00000047643, Gm47851, Adamts6, Kif2a, Pde4d, Mir1904, Gm15288, ENSMUSG00000114656, Slc38a9, Mocs2, Pelo, Gm10734, Gm18945, Gm48300, Nim1k, ENSMUSG00000114369, Dnase1l3, Kctd6, Fezf2, Psmd6, Il3ra, Gm47794, Ngly1, Gm48163, Thrb,
Rpl15, Nkiras1, Rtraf, Dnajc9, Anxa7, Usp54, Ap3m1, Adk, Vdac2, Comtd1, A430057M04Rik, Gm26660, Zmiz1, Gm47920, Dennd6a, Appl1, Arhgef3, Selenok, Dcp1a, Sfmbt1, Nt5dc2, Sh3bp5, Ankrd28, Dph3, Ncoa4,
Wdfy4, Wapl, ENSMUSG00000115007, Ccser2, Ghitm, Gm49180, Psmc6, Gnpnat1, Ddhd1, Mir5131, ENSMUSG00000082475, Gm48917, Gch1, Ktn1, Gm49310, Ap5m1, Exoc5, Pip4p1, Gm49342, Pnp, Rnase4, Tmem253, Or5au1, Trav7d-3, Trav11n,
Traj39, Traj22, Traj21, Traj20, Traj19, Traj13, Traj12, Traj11, Traj9, Traj8, Traj7, Traj2, Traj1, Slc7a7, Mrpl52, Prmt5, Haus4, Cdh24, Gm17606, Acin1, Thtpa, Ap1g2, Irf9, Gmpr2, Nedd8,
Tinf2, Gm49067, Ripk3, Sdr39u1, Gzmb, Mphosph8, Btf3-ps18, Xpo4, Mtmr6, Spata13, Sacs, Arl11, Ebpl, Dleu2, ENSMUSG00000102151, Ints6, Ptk2b, ENSMUSG00000114618, Gm5464, ENSMUSG00000114621, Tnfrsf10b, Rhobtb2, ENSMUSG00000114446, Ppp3cc, Nudt18,
Fhip2b, Med4, Gm16409, Lcp1, Zc3h13, Slc25a30, Serp2, 1700108F19Rik, 4930431P22Rik, Ccdc122, Lacc1, Mtrf1, Kbtbd7, Elf1, Sugt1, Mir5130, Kctd12, Mir18, Mir19a, Mir20a, Mir17, Mir92-1, Mir19b-1, Mir17hg, Mbnl2,
Ipo5, Gpr183, Tm9sf2, ENSMUSG00000085615, Pcca, Gm54621, Fbxo4, Oxct1, ENSMUSG00000087221, Wdr70, Spef2, Brix1, Rad1, Tars1, 1700047G03Rik, Sub1, Zfr, Golph3, 1810049J17Rik, ENSMUSG00000104911, Myo10, Otulinl, ENSMUSG00000115641, ENSMUSG00000087836, Marchf6,
Rnf19a, Zfp706, Gm26766, Klf10, Azin1, Gm49077, 2310043O21Rik, Atp6v1c1, Angpt1, ENSMUSG00000097805, Sntb1, Zhx2, Gm22488, Rnf139, Gm49356, Gm36677, Gm19510, Gm2682, Myc, ENSMUSG00000098308, Asap1, Phf20l1, Ptk2, Gm49066, ENSMUSG00000099958,
Ly6e, Ly6a, ENSMUSG00000099034, Top1mt, Plec, ENSMUSG00000115946, ENSMUSG00000116145, Slc39a4, Tonsl, Lrrc14, Recql4, Zfp7, Gm49527, Rpl8, Zfp647, Eif3d, Cacng2, ENSMUSG00000092375, Il2rb, Gm36738, Elfn2, Gcat, Micall1, Pla2g6, Tmem184b,
Ddx17, Gtpbp1, ENSMUSG00000116125, Pdgfb, Snord83b, Rpl3, Rps19bp1, Enthd1, Tnrc6b, Aco2, Phf5a, Smdt1, Ndufa6, Pacsin2, Mcat, Tspo, Trmu, Gm49548, Creld2, Alg12, Tubgcp6, Zcrb1, Pphln1, Pus7l, Irak4,
Gm49173, Slc38a1, Slc38a2, Pced1b, Col2a1, Kansl2, Cacnb3, Wnt10b, Ddn, Gm49437, ENSMUSG00000116506, Tuba1a, Gm49450, 4930578M01Rik, Tuba1c, Kcnh3, Gm49478, Fam186a, Larp4, ENSMUSG00000100084, Gm49475, Dazap2, ENSMUSG00000097093, Bin2, Galnt6,
I730030J21Rik, Atg101, Krt6b, Eif4b, Rarg, Aaas, Gm36246, Sp1, Prr13, Pcbp2, Cbx5, Pde1b, Nlrc3, Tfap4, Coro7, Hmox2, Nagpa, ENSMUSG00000076039, ENSMUSG00000083505, Hapstr1, ENSMUSG00000093897, Txndc11, Parn, Mpv17l, Pdxdc1,
Abcc1, Prkdc, Mcm4, Fgd4, Ppm1f, Sdf2l1, P2rx6, Lrrc74b, Med15, Dgcr6, Ranbp1, Trmt2a, Tango2, Ap2m1, Abcf3, Gm15760, Alg3, Eef1akmt4, Eef1ece2, Psmd2, Polr2h, Etv5, Eif4a2, Gm6630, Gm31814,
Lpp, Mir28a, Ccdc50, 4632428C04Rik, Acap2, ENSMUSG00000116946, Ncbp2, Ncbp2as2, Pak2, Nrros, Rnf168, Ubxn7, Pcyt1a, Tfrc, Tnk2, Zfp148, 1700007L15Rik, Slc49a4, Hspbap1, Parp14, Fam162a, Mix23, Gm49662, Hcls1, Tigit,
Gm49735, Naa50, Cd200r1, Gm15638, Plcxd2, Dzip3, Ift57, Cd47, ENSMUSG00000022639, Nxpe3, Cep97, Nit2, ENSMUSG00000097876, Cldnd1, 1700022E09Rik, Gm30726, Gm2349, Mir155hg, Mir155, Gm10791, App, Tiam1, Sod1, A930006K02Rik, Gm49625,
Ifnar1, Rcan1, Runx1, Gm49723, Setd4, Dop1b, Morc3, ENSMUSG00000116927, ENSMUSG00000085329, ENSMUSG00000098733, Get1, Mir6964, C2cd2, A630089N07Rik, Gm21926, Scaf8, Tfb1m, 1700102H20Rik, Synj2, Agpat4, Map3k4, 4732491K20Rik, Airn, ENSMUSG00000085705, Psmb1,
Riok2, Gm53028, Ppp2r1a, Gm49761, Zfp677, Zfp53, Gm50433, Zfp948, Zfp943, Zfp942, 6330415G19Rik, Gm7912, Tnfrsf12a, Elob, Amdhd2, Rnps1, D330041H03Rik, Pkd1, Tsc2, Nthl1, Spsb3, Nubp2, Unkl, Sox8, Cerox1,
Antkmt, Rhot2, Wdr90, Gm50013, Gm8225, Atp6v0e, Cuta, Itpr3, Lemd2, Nudt3, Gm49741, Ilrun, Snrpc, Fance, Fkbp5, Srpk1, Mapk14, ENSMUSG00000087693, ENSMUSG00000117007, Trp53cor1, Ppil1, ENSMUSG00000117575, Pim1, Tmem217, Btbd9,
Gm50240, Tff1, Pdxk-ps, ENSMUSG00000097305, Zfp871, ENSMUSG00000091968, Cyp4f41-ps, Zfp472, Angptl4, Kifc1, Tapbp, Gm19412, H2-K1, Hsd17b8, Brd2, Gm50336, Tap1, Psmb9, Tap2, Gm20496, Atf6b, Msh5, Csnk2b, Gpank1, Lta,
Mir6974, Gm16181, H2-D1, Flot1, Mdc1, Abcf1, Gnl1, Prr3, H2-T10, ENSMUSG00000092277, ENSMUSG00000084750, Ppp1r11, ENSMUSG00000090556, Rcan2, ENSMUSG00000089849, Supt3, Hsp90ab1, Mad2l1bp, Cul9, Pex39, Rpl7l1, AI661453, Cimip3, Ccnd3, Tfeb,
Gm15556, Foxp4, Treml6, Mocs1, Gm20540, Rftn1, Satb1, Gm20098, Gm5094, Zfp119b, Yju2, Gm16712, Mpnd, Mydgf, Ticam1, Kdm4b, Ranbp3, Clpp, Khsrp, Tnfsf14, Vapa, Ndufv2, Washc1, Gm49909, Myl12a,
Ndc80, Mettl4-ps1, Spdyaos, Ypel5, Dpy30, Gm50020, Cebpz, Ndufaf7, Atl2, Gm23125, Gemin6, Slc3a1, Rhoq, Socs5, Ttc7, 4833418N02Rik, ENSMUSG00000117414, Fbxo11, Gm22542, Gm6225, Gm26682, ENSMUSG00000063087, Mpp7, Thoc1, Esco1,
Rmc1, Ttc39c, E430002N23Rik, Aqp4, A830021F12Rik, Mapre2, Ino80c, Rprd1a, Ammecr1l, Sft2d3, Map3k2, Wdr36, Nrep, Gm10549, Snhg4, Paip2, Gm50163, Spata24, Gm50318, Dnajc18, Gm41693, Tmco6, Pcdhgc5, Fchsd1, Pcdh12,
Gnpda1, Spry4, ENSMUSG00000118257, Lars1, Rbm27, Gm4013, ENSMUSG00000086600, Snx2, Cep120, 9330117O12Rik, Gramd2b, Phax, Aldh7a1, Gm50283, Lmnb1, Marchf3, Rbm22, Synpo, Rps14, Ndst1, ENSMUSG00000080779, Camk2a, Pcyox1l, Txnl1, Oacyl,
Sec11c, Tubb6, Tcf4, Poli, ENSMUSG00000076229, ENSMUSG00000117754, Rpl17, Gm23301, Snord58b, BC031181, Gm50313, Smad7, Gm20544, ENSMUSG00000118294, Adnp2, Slc66a2, Ctdp1, Nfatc1, Rpl21-ps8, Zfp236, Gm10524, Zfp516, Ptgr3, Zfp407, Cndp2,
ENSMUSG00000109923, Mrpl21, Ighmbp2, 1810055G02Rik, Gm36608, Gstp1, ENSMUSG00000097233, Rce1, Rbm4, Rbm14, Gm21992, Actn3, Gm54420, Rin1, Sf3b2, Gm50203, Snx32, Gm31166, Sipa1, Kcnk7, ENSMUSG00000098462, Malat1, Gm37376, Slc25a45, Capn1,
Syvn1, Vps51, Cdca5, Zfpl1, Ccdc88b, Prdx5, Trmt112, Plcb3, Macrod1, Atl3, Tmem179b, Bscl2, Ints5, Eml3, Rom1, Eef1g, Fth1, Ddb1, Tkfc, Cd5, A430093F15Rik, Slc15a3, ENSMUSG00000118027, Ms4a4b, ENSMUSG00000099757,
ENSMUSG00000100529, Patl1, Osbp, Psat1, ENSMUSG00000118047, Zfand5, Rfx3, Slc1a1, Cdc37l1, Jak2, ENSMUSG00000117964, A930007I19Rik, Ermp1, Brd10, ENSMUSG00000114443, Sgms1, Papss2, Atad1, Mir3970, Rnls, Stambpl1, Gm50239, Lipa, Ifit1, Ifit1bl2,
ENSMUSG00000087783, Fgfbp3, Btaf1, Gm27042, Entpd1, Tm9sf3, Gm46644, Pi4k2a, Chuk, Sfxn3, Oga, Pprc1, Wbp1l, Sfr1, Add3, ENSMUSG00000118369, Gm50394, Casp7, Fhip2a, B230217O12Rik, ENSMUSG00000117871, Cacul1, ENSMUSG00000092655, Zfp950, Fam107b,
Gm23691, Frmd4a, Prpf18, Celf2, Gata3, Gm13256, Itih5, Gm37343, Gm37520, Pfkfb3, Il2ra, Il15ra, Vim, Arl5b, Nsun6, Nebl, Mllt10, Gm25147, Dnajc1, Otud1, Gad2, Arrdc1, Dph7, Gm24875, Nrarp,
Slc34a3, Fut7, Gm13563, Snora17, Brd3os, Mrps2, Set, Pkn3, Zdhhc12, Tbc1d13, Crat, Ptpa, 9330198N18Rik, Ncs1, Ass1, Ciz1, Bbln, Eng, Fpgs, Garnl3, Pbx3, Traf1, Gsn, ENSMUSG00000081421, Dennd1a,
Lhx2, ENSMUSG00000108210, ENSMUSG00000085201, Gm13474, Golga1, Qtman, Zeb2, Zeb2os, Gm13481, Mmadhc, Gm13483, 1700057H21Rik, Tnfaip6, Rif1, Fmnl2, Arl6ip6, Prpf40a, Baz2b, ENSMUSG00000086603, Tank, Gca, Ttc21b, Gm37747, Dhrs9, Bbs5,
Ssb, Ubr3, Metap1d, Pex13-ps, Sp3, Scrn3, Cirsr, Wipf1, Atf2, Atp5mc3, Nfe2l2, E030042O20Rik, Ube2e3, Nckap1, Gm13686, ENSMUSG00000081801, Med19, Tmx2, Gm28635, Timm10, Rtn4rl2, Or4c3d, Mtch2, Kbtbd4, Ndufs3,
Psmc3, Gm13778, Slc39a13, Cry2, Ext2, Hsd17b12, Ttc17, Ldlrad3, Trim44, Abtb2, Nat10, Fbxo3, 4931422A03Rik, Cstf3, Qser1, Lgr4, Emc7, D330050G23Rik, Spred1, Srp14, Bahd1, Knl1, Chac1, Mapkbp1, Ehd4,
Zfp106, Mapda, Lcmt2, Pdia3, Catsper2, Ell3, Eif3j1, ENSMUSG00000104603, Trim69, Gatm, Coxfa4l3, Bloc1s6, Bloc1s6os, Sqor, Ctxn2, ENSMUSG00000086416, Secisbp2l, ENSMUSG00000089480, Atp8b4, Usp50, Ap4e1, Blvra, Itpripl1, Mtln, Gm29010,
Chchd5, AI847159, Gm14029, Slc20a1, Gm56350, Gm25703, Snrpb, Cpxm1, Ptpra, ENSMUSG00000077004, Smox, Slc23a2, Gm14051, Gpcpd1, Shld1, Crls1, Gm14104, Kif16bos, Gm5535, Snx5, Mgme1, Slc24a3, Cfap61, Thbd, Gzf1,
Cst7, E130215H24Rik, Sdcbp2, Fam110a, Srxn1, Csnk2a1, Trib3, Tspyl3, Asxl1, 2500004C02Rik, Pxmp4, Eif2s2, Ahcy, ENSMUSG00000109877, Pigu, Mir695, Acss2, Gss, ENSMUSG00000085010, ENSMUSG00000085317, Procr, Mmp24os1, Cnbd2, Scand1, Norad,
Epb41l1, Rab5if, 5430405H02Rik, Sla2, Rbl1, Ppp1r16b, Sack1d, Lpin3, Gm16751, Srsf6, Tox2, Ttpal, Serinc3, 0610039K10Rik, Sys1, Gm14302, Gm20458, Pcif1, Eya2, Ncoa3, Gm11464, Prex1, Rnf114, Ube2v1, Cebpb,
A530013C23Rik, Gm14321, Atp9a, Stx16, Gnas, Atp5f1e, Lsm14b, Adrm1, Cables2, Mrgbp, Ppdpf, Rtel1, Lime1, Uckl1, Tcea2, Mrps28, E2f5, Pde7a, Hps3, Nceh1, Tnik, Mynn, Sec62, ENSMUSG00000097786, Prkci,
Skil, Pik3ca, Mccc1, Mccc1os, Zfp267, Il2, Fgf2, Gm42920, Ankrd50, 1700017G19Rik, Hspa4l, Larp1b, Pgrmc2, Elf2, Gm37170, Gm20750, Dclk1, Tsc22d2, Gpr171, P2ry1, B430305J03Rik, Slc33a1, Gm26850, Tiparp, Mir8120,
ENSMUSG00000102677, Gm35584, Gm37256, Golim4, Pdgfc, Map9, Trim2, Tmem154, Sh3d19, Snord73b, Rps3a1, Gm37933, Cd1d2, Cd1d1, Cd5l, Mrpl24, Crabp2, Cct3, Tsacc, Pmf1, Mir7011, Lmna, Khdc4, Gm43714, Syt11,
1500004A13Rik, Thbs3, Krtcap2, Trim46, Dpm3, Zbtb7b, Pygo2, Chrnb2, Il6ra, Gm42809, Tpm3, Rab13, Jtb, Dennd4b, Gm16048, Snapin, S100a3, S100a4, S100a11, Psmb4, Psmd4, Cdc42se1, Mllt11, Prune1, Mindy1,
Mcl1, Ciart, Vps45, Otud7b, Bola1, H2ac18, Gm20634, ENSMUSG00000105610, H3c14, H4c14, Gm38227, Gm42743, Gm20628, H2bc18, ENSMUSG00000095701, Lix1l, Pde4dip, Notch2, Phgdh, Gm43121, Tent5c, Cd101, Csde1, Trim33, Gm43066,
Gm43387, ENSMUSG00000084760, ENSMUSG00000088016, Ppm1j, ENSMUSG00000104835, Dennd2d, 2010016I18Rik, ENSMUSG00000106426, Cfap276, Taf13, Vav3, Gm9889, Dph5, A930005H10Rik, Gm26358, Rtca, Sass6, Alg14, F3, Gm43823, Gclm, ENSMUSG00000057359, Mir760, ENSMUSG00000105057, Pde5a,
Gm43285, Sec24d, Tifa, ENSMUSG00000105550, Mcub, Gm22322, Slc39a8, Dnajb14, Dapp1, Adh1, Adh5, Eif4e, Mir1956, Gbp7, Gbp3, Pkn2, 9530052C20Rik, Gm43646, Lmo4, Spata1, Gng5, Prkacb, Fubp1, Dnajb4, Msh4,
Srsf11, Rps20, Gm24016, Tox, Ndufaf6, Gem, Nbn, Ripk2, Parail, Wwp1, Atp6v0d2, Ccnc, Usp45, ENSMUSG00000083872, Mdn1, ENSMUSG00000081592, Ube2j1, 4933421O10Rik, Pnrc1, Akirin2, Tzmp1, Dnaja1, Mir207, Gm24837, Ubap2,
Fam219a, Dnai1, Rpp25l, Sigmar1, Dnajb5, Atosb, Gne, Exosc3, Dcaf10, ENSMUSG00000085876, Trmo, Alg2, Sec61b, Tex10, Klf4, Txn1, Ecpas, Mup6, Slc31a2, Slc31a1, Fkbp15, Kdm4c, ENSMUSG00000085482, Ttc39b, Gm12551,
Focad, Mir491, Klhl9, Gm26566, ENSMUSG00000073809, Gm13286, ENSMUSG00000086074, ENSMUSG00000054351, Gm49891, Caap1, Mysm1, ENSMUSG00000086251, Junos, Gm24468, Jak1, Dnajc6, Gm12709, Dynlt5, Mier1, Dnai4, Tceanc2, Glis1, ENSMUSG00000092723, Scp2, Coa7
